Organism: Rattus norvegicus
Source: miEAA, GO Annotations indirect mature

microRNAs (5):
- rno-miR-181a-5p
- rno-miR-30a-5p
- rno-miR-30b-5p
- rno-miR-30c-5p
- rno-miR-34a-5p

microRNA set: determination of adult lifespan (GO:0008340)
